# GO0042953 lipoprotein transport

Organism: Mus musculus
Source: miEAA, miRWalk GO mature

microRNAs (4):
- mmu-miR-122-5p
- mmu-miR-181a-5p
- mmu-miR-27a-3p
- mmu-miR-34b-5p
